Organism: Homo sapiens
Source: ChEA3 tissue library, all tissues
Content: genes co-expressed with the factor in samples of this tissue

Co-expressed genes (300):
MYO9B, LAMP1, FAM20C, CH507-9B2.1, MSC, NEK6, CTSZ, MAN2B1, ENG, NFKBIE, RAB7B, STAB1, CYP1B1, GRN, IRF5, NFKB2, TIFAB, MMP14, FUCA1, SLC43A3, CTSB, RAPGEF1, MGAT1, EMILIN2, METRNL,
PLEKHO2, SEMA7A, UAP1L1, DRAM1, SRC, LGMN, SPHK1, CHPF2, RAB35, TSPAN4, BAX, CD68, CMKLR1, TNIP1, SLC16A3, DOT1L, RFTN1, TRPM2, LACC1, TRAF1, SDF4, MRC2, KIAA0930, LGALS1, PLEKHM2,
SLC15A3, TPM4, ABCC1, MAFG, TICAM1, VASN, PDCD1LG2, TIMP2, EFEMP2, MYO1E, SEC61A1, TRAF3, WDR1, SZRD1, HMOX1, PI4K2A, FPR3, ANXA6, TWIST2, AMPD3, LMNA, SLC2A6, ABCD1, NIBAN2, LHFPL2,
CLCN7, ANKRD33B, DAB2, MYO1G, RNASE1, PPIF, ARHGAP31, ADCY3, IFI30, TMEM51, RNH1, TRAM2, ZDHHC5, RCN3, CD248, TPRA1, EHD1, FMNL3, CCL22, FLNA, TNS3, NAGLU, PPP1R18, COL6A2, CEMIP,
COL6A1, TLN1, GREM1, ARHGEF2, MXRA8, PIK3R5, RELB, ICAM1, SNX9, GAS6, PPAN-P2RY11, FTL, OGFR, MMP19, MRGPRF, NRROS, WDR81, CCR5, CTSL, NFKB1, GPR84, FOLR2, SIRPA, SYDE1, PXDC1,
C1QC, FCGRT, GRINA, PPP6R1, TOR4A, SEPTIN9, CSF1R, GSDME, KCNK13, COL12A1, MYH9, HEXB, ECM1, IER3, CAPZB, CDKN1A, TNFRSF11B, KCNN4, CD40, LOXL2, MAPKAPK2, RUNX3, ACP5, FHOD1, INPPL1,
MMP9, ADM, NINJ1, DPP7, LRP1, FRMD6, ATP13A3, ADGRA2, ATF5, SLC39A13, TNFSF9, IRF4, PIK3R6, PIEZO1, MMP2, COL1A1, PALM2AKAP2, EMILIN1, ANKRD52, SH3PXD2A, LPXN, CD80, PLAUR, CALR, TTYH3,
CCDC71, INSIG1, TREM2, TPCN1, SRXN1, ARHGAP10, C1QA, CD163, SEMA6B, LILRB4, ABHD12, UBE2Z, EHD2, PRRX2, KCNAB2, AP5Z1, SERPINB8, TGFBI, VAC14, CTSD, EXT1, PPAN, EBI3, TRIP10, SQSTM1,
RPTOR, EVA1B, GM2A, HPS6, P2RY6, TNFRSF14, MYOF, SUPT6H, CENPB, NUCB1, LONP1, WNT5B, PIM3, PKM, SCAF1, RAB5C, U2AF2, CD274, LOX, PCOLCE, ZNF469, FTH1, PSAP, TSPAN33, COL6A3,
LILRB1, CAPG, AKT1S1, GPX1, LASP1, STC2, TGFB1, SQOR, MKX, LACTB, CHMP4B, CEBPB, AMDHD2, MSN, EPOP, IER5, NCOR2, UPF1, UNC93B1, LOXL1, TNF, FCER2, SBNO2, CALHM2, EVC,
EHD4, TFE3, MYO1C, DUSP5, AP1B1, CITED2, HMGXB3, TRIM25, DHX37, NPC2, HEG1, SCARF2, SLC36A1, TOM1, CD81, PES1, ZC3H12A, THBS1, NACC1, CAVIN1, SLC38A10, CREG1, CCL2, SLAMF1, CKAP4,
VPS18, ANAPC2, PLXND1, CYFIP1, RECK, LILRB5, GNAI2, PPP1R9B, EIF4G1, P4HB, ANXA5, PLOD3, TMEM119, CARM1, CYTH3, GPR68, PLA2G7, VSIG4, HDLBP, MOGS, TUBB6, FNBP1, FERMT3, ADAMTS2, ZNFX1

Transcription factor: AHRR (aryl hydrocarbon receptor repressor)
